positive regulation of osteoclast differentiation
Danio rerio, Gene Ontology annotations

Any process that activates or increases the frequency, rate or extent of osteoclast differentiation.

Identifier: GO:0045672
Synonyms: up regulation of osteoclast differentiation; up-regulation of osteoclast differentiation; upregulation of osteoclast differentiation
Parent terms: is a positive regulation of myeloid leukocyte differentiation; is a regulation of osteoclast differentiation
Regulates: positively regulates osteoclast differentiation
Aspect: biological process
Evidence codes: IBA biological aspect of ancestor

Genes annotated directly (1):
- tmem64 (transmembrane protein 64): involved in, IBA
